histone acetyltransferase regulator activity
Drosophila melanogaster, Gene Ontology annotations

Binds to and modulates the activity of histone acetyltransferase.

Identifier: GO:0035034
Synonyms: histone acetylase regulator activity
Parent terms: is a enzyme regulator activity
Aspect: molecular function
Evidence codes: IDA direct assay

Genes annotated directly (1):
- EAChm (Enhancer of Acetyltransferase Chameau): enables, IDA PMID:26555228
